# ZBED4 human tf ARCHS4 coexpression

Organism: Homo sapiens
Source: Enrichr library ARCHS4 TFs Coexp
Set type: genes whose expression correlates most with the named gene across public RNA-seq samples
Resource: http://amp.pharm.mssm.edu/archs4

Genes (299):
ACLY, ARID1A, RNF40, UPF1, PCNA, KAT6A, HNRNPUL1, BRD1, HCFC1, PRPF8, CPSF7, EP300, MCM6, HNRNPL, PRKDC, SSRP1, CSNK1E, ATP13A1, ASPM, TIMELESS, SMARCD1, POLD1, SPINDOC, CAD, GTF3C4,
POM121, PATZ1, POLG, LDB1, DDX17, SEC16A, SF1, FOXK2, SLC7A1, FOXM1, SETD1A, PPP6R1, TCF3, MCM7, ATXN2L, RECQL4, CHD4, TUBB, PFAS, NOTCH1, CAMSAP1, SUPT6H, UBR4, CKAP5, PLAGL2,
ZFP91, XPO5, RRP1B, USP36, HASPIN, GTF3C1, LIG1, CNOT1, ANAPC1, TTLL12, DACT1, EP400, ABCC1, NOP9, TRIM28, UBR5, MACROH2A1, SPEN, MED12, PPAN, TRAF7, TRPC5, TICRR, ZC3H7B, SRSF1,
UBE2E1, YEATS2, BAZ1B, TOPBP1, GATAD2A, DCX, MYBBP1A, SNRNP200, PTBP1, KDM4A, EEF2, MARCKSL1, CTDP1, DDX21, HMGXB3, BAZ2A, CDK12, CELSR3, EEF1A1, ZNF598, LMNB1, RPL7A, MCM3AP, MEX3C, HNRNPA1,
TCOF1, VARS1, RBM12, PDCD11, DDX42, HNRNPA3, NACC1, HIRA, BAHCC1, ZNF646, STRN4, PIKFYVE, HTT, NEMP1, AMER1, LMNB2, CCNF, SF3A1, DOT1L, CABIN1, SUGP2, SRRM2, ILF3, TRAPPC10, TOP2B,
NCAPD3, USP7, ZNF609, ZNF142, URB2, KPNB1, FBXL19, KHSRP, TMPO, CEP192, PRPF19, SENP3, ATXN1L, ASXL1, SCRIB, FUS, PRRC2B, SYMPK, MAML1, PLCG1, ADNP2, NCAPD2, AP3D1, INCENP, H1-10,
SRF, DDX39B, NR2C2, E2F1, CEP131, MEN1, GTPBP1, YBX1, HERC2, MCM4, ATAD3A, TRRAP, INTS1, SMPD4, NSD1, HNRNPAB, SMARCC1, SRRT, CRAMP1, CCAR2, DIDO1, SFPQ, MTOR, GCN1, DDX12P,
DHX38, DHX37, UBE2Q1, HS6ST1, KDM3B, KIFC1, MCM5, ESPL1, MAPK14, HNRNPU, POM121C, DAZAP1, WDR82, MTA2, ACIN1, ATR, KDM5B, GID8, TAF15, NUP153, CPSF1, KDM5C, BRD2, EFTUD2, PRRC2A,
HNRNPUL2, TRA2B, CHERP, IGF2BP1, SCAF4, UBAP2L, ATF4, PDPR, KHDRBS1, KMT2D, NUFIP2, NSD2, MDC1, EIF4G1, CBX2, EIF3B, SLC38A1, B4GALT5, PCNX3, CTBP2, CAPRIN1, CHCHD4P3, SRP72, SRCAP, SREBF2,
SYNCRIP, UGGT1, RPL4, UBTF, MAZ, ZNF777, HNRNPD, GLI3, IPO7, SMC1A, JPT2, ANP32A, POLR1A, RCC2, DCAF7, PARP1, CARM1, GFI1, SF3B3, TCF20, NUP210, ACACA, TET3, RBM15B, EZH2,
URB1, RP11-342F17.1, ZMIZ2, CDC25A, HDGF, IREB2, RCOR2, KIF4A, RAVER1, PIP5K1A, CDK6, CHD8, ALYREF, SBF1, EDC4, BLTP2, ZBTB12, PPP2R1B, MKI67, TFDP1, U2AF2, NUP205, NONO, DHFR, DIAPH1,
DHX9, RP11-252O18.3, NOP14, UBA1, NUP188, ZNF592, TRIM24, PPAN-P2RY11, MTA1, BCR, HUWE1, SMC4, MCM2, NAP1L1, RABL6, RPTOR, LARP1, UBP1, EIF3A, PRR12, BCOR, POLE, SERBP1, CHAF1A
